Transcription factor: Nfatc3 (nuclear factor of activated T cells, cytoplasmic, calcineurin dependent 3)
Species: Mus musculus
Database: TFLink, small- and large-scale evidence

Targets (2):
B3gat1, Il2
